Organism: Mus musculus
Source: Alliance of Genome Resources disease annotations
Evidence codes: IEA electronic annotation

Associated genes (1):
- Ryr1 (ryanodine receptor 1, skeletal muscle): implicated via orthology, IEA based on RYR1 (Hsa)

Disease: King Denborough syndrome
A myopathy that is characterized by distinctive facies, ptosis, downslanted palpebral fissures, widely spaced eyes, epicanthal folds, low-set ears, malar hypoplasia, micrognathia, high-arched palate, clinodactyly, single palmar crease, pectus excavatum, winging of the scapulae, lumbar lordosis, and mild thoracic scoliosis. Pathogenic variants in RYR1 have been found in some individuals with King-Denborough syndrome.
Identifier: DOID:0080990
Synonyms: Anesthetic-induced malignant hyperpyrexia in children; King syndrome
Parent terms: is a autosomal dominant disease; is a syndrome; is a myopathy; is a malignant hyperthermia
